exudative vitreoretinopathy 5
Rattus norvegicus, Rat Genome Database disease ontology annotations

An exudative vitreoretinopathy that has material basis in heterozygous mutation in the TSPAN12 gene on chromosome 7q31.31.

Identifier: DOID:0111408
Synonyms: EVR5
Parent terms: is a exudative vitreoretinopathy; is a autosomal dominant disease
Evidence codes: ISO sequence orthology

Genes annotated directly (1):
- Tspan12 (tetraspanin 12): ISO from CTD; ISO from OMIM; ISO from ClinVar PMID:20159111
